Organism: Caenorhabditis elegans
Source: Gene Ontology annotations
Aspect: molecular function
Evidence codes: IEA electronic annotation

Genes annotated directly (1):
- pqn-68: enables, IEA

GO term: D-aminoacyl-tRNA deacylase activity
Catalysis of the reaction: a D-aminoacyl-tRNA + H2O = a D-alpha-amino acid + a tRNA + H+.  Removal of a D-amino acid from a charged tRNA.
Identifier: GO:0051499
Parent terms: is a aminoacyl-tRNA deacylase activity
Child terms with annotated genes: D-tyrosyl-tRNA(Tyr) deacylase activity (1)
